microRNA set: ZDHHC16
Species: Homo sapiens
Database: miEAA, miRTarBase mature

microRNAs (22):
- hsa-miR-103a-3p
- hsa-miR-107
- hsa-miR-1253
- hsa-miR-15a-5p
- hsa-miR-15b-5p
- hsa-miR-16-5p
- hsa-miR-195-5p
- hsa-miR-34a-5p
- hsa-miR-34c-5p
- hsa-miR-424-5p
- hsa-miR-4287
- hsa-miR-449a
- hsa-miR-449b-5p
- hsa-miR-4503
- hsa-miR-4685-3p
- hsa-miR-4795-5p
- hsa-miR-497-5p
- hsa-miR-548au-3p
- hsa-miR-6770-5p
- hsa-miR-6792-5p
- hsa-miR-6838-5p
- hsa-miR-7106-3p
